# Th2-Cell Differentiation

Organism: Homo sapiens
Source: Enrichr library Elsevier Pathway Collection
Set type: genes taking part in a curated pathway
Resource: http://www.transgene.ru/disease-pathways/

Genes (57):
- CD40LG (CD40 ligand)
- CD4 (CD4 molecule)
- BCL10 (BCL10 immune signaling adaptor)
- MAP2K7 (mitogen-activated protein kinase kinase 7)
- IL2RB (interleukin 2 receptor subunit beta)
- IL5 (interleukin 5)
- IL4R (interleukin 4 receptor)
- STAT5A (signal transducer and activator of transcription 5A)
- LCK (LCK proto-oncogene, Src family tyrosine kinase)
- JAK3 (Janus kinase 3)
- MAP2K1 (mitogen-activated protein kinase kinase 1)
- CD80 (CD80 molecule)
- TRA (T cell receptor alpha locus)
- JAK1 (Janus kinase 1)
- NFKBIA (NFKB inhibitor alpha)
- GRB2 (growth factor receptor bound protein 2)
- IL2RA (interleukin 2 receptor subunit alpha)
- MALT1 (MALT1 paracaspase)
- CD247 (CD247 molecule)
- ITPR1 (inositol 1,4,5-trisphosphate receptor type 1)
- SOS1 (SOS Ras/Rac guanine nucleotide exchange factor 1)
- TRB (T cell receptor beta locus)
- PTPRC (protein tyrosine phosphatase receptor type C)
- TRAF6 (TNF receptor associated factor 6)
- CARD11 (caspase recruitment domain family member 11)
- IL2RG (interleukin 2 receptor subunit gamma)
- FCER1G (Fc epsilon receptor Ig)
- MAF (MAF bZIP transcription factor)
- CD3G (CD3 gamma subunit of T-cell receptor complex)
- PLCG1 (phospholipase C gamma 1)
- MAP3K14 (mitogen-activated protein kinase kinase kinase 14)
- FYN (FYN proto-oncogene, Src family tyrosine kinase)
- ZAP70 (zeta chain of T cell receptor associated protein kinase 70)
- CD3D (CD3 delta subunit of T-cell receptor complex)
- CD86 (CD86 molecule)
- MAPK1 (mitogen-activated protein kinase 1)
- MAPK14 (mitogen-activated protein kinase 14)
- LAT (linker for activation of T cells)
- MAP3K8 (mitogen-activated protein kinase kinase kinase 8)
- PDPK1 (3-phosphoinositide dependent protein kinase 1)
- IL13 (interleukin 13)
- IL2 (interleukin 2)
- ICOS (inducible T cell costimulator)
- GATA3 (GATA binding protein 3)
- GRAP2 (GRB2 related adaptor protein 2)
- STAT6 (signal transducer and activator of transcription 6)
- IL10 (interleukin 10)
- PRKCQ (protein kinase C theta)
- MAP3K7 (mitogen-activated protein kinase kinase kinase 7)
- MAPK9 (mitogen-activated protein kinase 9)
- MAP2K2 (mitogen-activated protein kinase kinase 2)
- IL4 (interleukin 4)
- RAF1 (Raf-1 proto-oncogene, serine/threonine kinase)
- MAPK3 (mitogen-activated protein kinase 3)
- CD28 (CD28 molecule)
- AKT1 (AKT serine/threonine kinase 1)
- CD3E (CD3 epsilon subunit of T-cell receptor complex)
